Leber plus disease
Drosophila melanogaster, Alliance of Genome Resources disease annotations

A syndrome characterized by Leber's hereditary optic neuropathy in combination with other serious systemic or neurological abnormalities.

Identifier: DOID:0111754
Synonyms: LHON plus disease
Parent terms: is a syndrome; is a Leber hereditary optic neuropathy
Child terms with annotated genes: Leber hereditary optic neuropathy and dystonia (1); Leber hereditary optic neuropathy with demyelinating disease of CNS (1)
Evidence codes: IEA electronic annotation

Associated genes (1):
- esn (espinas): implicated via orthology, IEA based on Prickle3 (Mmu)

Further genes annotated to more specific terms (2):
mt:ATPase6, CG16935
